modafinil
Homo sapiens, DSigDB

Evidence: ChEMBL activity

Targets (5):
- CYP1A2 (cytochrome P450 family 1 subfamily A member 2)
- CYP2C19 (cytochrome P450 family 2 subfamily C member 19)
- CYP2C9 (cytochrome P450 family 2 subfamily C member 9)
- CYP2D6 (cytochrome P450 family 2 subfamily D member 6 (gene/pseudogene))
- CYP3A4 (cytochrome P450 family 3 subfamily A member 4)
